Organism: Homo sapiens
Source: Harmonizome dataset GeneSigDB Published Gene Signatures
Set type: PubMedID
Association: gene-PubMedID associations by PubMedID of publication reporting gene signature
Measurement: association by data aggregation

Genes (23):
CACTIN, CD163, CD27, CD5L, CLEC2B, COL11A2, CTSH, FABP4, FNBP1, GLI3, GNL1, HLA-DPA1, HLA-DRA, MARCKS, NME1, PF4, PPBP, PPP1CA, RPL14, SAT1, SELENOP, STK17B, TMSB4X

Gene list: 12947006-Table1
Study: PMID:12947006
Link: http://genesigdb.org/genesigdb/signaturedetail.jsp?signatureId=12947006-Table1
